Organism: Rattus norvegicus
Source: Gene Ontology annotations
Aspect: biological process
Evidence codes: ISO sequence orthology

Genes annotated directly (1):
- Ago2 (argonaute RISC catalytic component 2): involved in, ISO

Shown not to apply (3):
- Ago3 (argonaute RISC catalytic component 3): involved in, ISO
- Ago1 (argonaute RISC component 1): involved in, ISO
- Ago4 (argonaute RISC component 4): involved in, ISO

GO term: siRNA-mediated gene silencing by mRNA destabilization
An siRNA-mediated post-transcriptional gene silencing pathway in which small interfering RNAs (siRNAs) direct the cleavage of target mRNAs. Once incorporated into a RNA-induced silencing complex (RISC), an siRNA will typically direct cleavage by base pairing with perfect or near-perfect complementarity to the target mRNA.
Identifier: GO:0090625
Synonyms: mRNA cleavage involved in gene silencing by siRNA; mRNA destabilization-mediated gene silencing by siRNA
Parent terms: is a mRNA destabilization; is a siRNA-mediated post-transcriptional gene silencing
